negative regulation of sphingolipid biosynthetic process
Rattus norvegicus, Gene Ontology annotations

Any process that decreases the rate, frequency or extent of sphingolipid biosynthesis. Sphingolipid biosynthesis is the chemical reactions and pathways resulting in the formation of sphingolipids, any of a class of lipids containing the long-chain amine diol sphingosine or a closely related base (a sphingoid).

Identifier: GO:0090155
Parent terms: is a negative regulation of lipid biosynthetic process; is a regulation of sphingolipid biosynthetic process
Regulates: negatively regulates sphingolipid biosynthetic process
Child terms with annotated genes: negative regulation of ceramide biosynthetic process (4)
Aspect: biological process
Evidence codes: IMP mutant phenotype; ISO sequence orthology

Genes annotated directly (2):
- Abca2 (ATP binding cassette subfamily A member 2): involved in, IMP (occurs in Schwann cell; has output sphingomyelin) PMID:24201375; ISO
- Atg7 (autophagy related 7): acts upstream of or within, ISO

Further genes annotated to more specific terms (4):
- Ormdl3 (ORMDL sphingolipid biosynthesis regulator 3)
- Sphk1 (sphingosine kinase 1)
- Ormdl1 (ORMDL sphingolipid biosynthesis regulator 1)
- Ormdl2 (ORMDL sphingolipid biosynthesis regulator 2)
